Organism: Saccharomyces cerevisiae
Source: YeastEnrichr library PPI Hubs BioGRID 2018
Set type: interaction partners of the named gene

Genes (61):
- BBP1 (Bbp1p)
- NNF2 (Nnf2p)
- GCR1 (transcription regulator GCR1)
- LNP1 (Lnp1p)
- CCR4 (CCR4-NOT core exoribonuclease subunit CCR4)
- NUF2 (kinetochore-associated Ndc80 complex subunit NUF2)
- SEC27 (coatomer subunit beta')
- PSH1 (ubiquitin-protein ligase PSH1)
- USHBP1
- AHC1 (Ahc1p)
- DYN1 (dynein heavy chain)
- LCP5 (small subunit rRNA maturation protein LCP5)
- COG4 (Golgi transport complex subunit COG4)
- MCM21 (Mcm21p)
- SSD1 (mRNA-binding translational repressor SSD1)
- RPT4 (proteasome regulatory particle base subunit RPT4)
- CTF19 (Ctf19p)
- CNN1 (centromere-binding protein CNN1)
- YLR031W (uncharacterized protein)
- RIM20 (Rim20p)
- SET2 (histone methyltransferase SET2)
- HOB2 (Hob2p)
- RTG3 (Rtg3p)
- OKP1 (Okp1p)
- NKP1 (Nkp1p)
- IMD4 (IMP dehydrogenase IMD4)
- IMD3 (IMP dehydrogenase IMD3)
- TAF1 (histone acetyltransferase)
- SVL3 (Svl3p)
- ATG20 (Atg20p)
- ATC1 (Atc1p)
- DAD2 (Dad2p)
- NCA2 (Nca2p)
- DSN1 (MIND complex subunit DSN1)
- IKS1 (protein kinase IKS1)
- MUM2 (Mum2p)
- RPT6 (proteasome regulatory particle base subunit RPT6)
- SMY1 (Smy1p)
- CHL4 (Chl4p)
- CHM7 (phosphatidic acid-binding protein CHM7)
- AHC2 (Ahc2p)
- AME1 (Ame1p)
- SRB7 (Srb7p)
- SPC105 (kinetochore-microtubule binding complex subunit SPC105)
- SLA1 (cytoskeletal protein-binding protein SLA1)
- ATG17 (protein kinase regulatory subunit ATG17)
- NYV1 (Nyv1p)
- SPO21 (Spo21p)
- TSC11 (TORC2 complex subunit TSC11)
- STE50 (Ste50p)
- HMT1 (protein-arginine omega-N methyltransferase HMT1)
- IRC3 (double-stranded DNA-dependent ATPase)
- ERP3 (Erp3p)
- MPD2 (protein disulfide isomerase MPD2)
- PHO23 (Pho23p)
- MCM16 (Mcm16p)
- PGD1 (Pgd1p)
- IML3 (Iml3p)
- MDM36 (Mdm36p)
- NDC80 (kinetochore-associated Ndc80 complex subunit NDC80)
- NOT5 (CCR4-NOT core subunit NOT5)

Set: NKP2
